REACTOME_ZYMOSTENOL_BIOSYNTHESIS_VIA_LATHOSTEROL_KANDUTSCH_RUSSELL_PATHWAY
Mus musculus, MSigDB 2026.2.Mm, Reactome pathways

Zymostenol biosynthesis via lathosterol (Kandutsch-Russell pathway)

Exact source: R-MMU-6807062

Members (6):
- Srebf2 (sterol regulatory element binding factor 2)
- Hsd17b7 (hydroxysteroid (17-beta) dehydrogenase 7)
- Dhcr24 (24-dehydrocholesterol reductase)
- Nsdhl (NAD(P) dependent steroid dehydrogenase-like)
- Tm7sf2 (transmembrane 7 superfamily member 2)
- Srebf1 (sterol regulatory element binding transcription factor 1)
